Organism: Rattus norvegicus
Source: Rat Genome Database Pathway Ontology annotations
Evidence codes: IEA electronic annotation

Genes annotated directly: IEA from KEGG (35):
Fech, Ugt1a2, Ppox, Ugt1a3, Blvra, Ugt1a7c, Ugt2b, Hmox2, Ugt2b1, Uros, Ugt1a1, Ugt2a3, Hmbs, Cpox, Ugt1a8, Ftmt, Ugt2b37, Ugt2a1, Hmox1, Blvrb, Ugt1a9, Alas1, Cp, Ftl1, Ugt1a5,
Alad, Ears2, Hccs, Gusb, Eprs1, Cox15, Urod, Alas2, Ugt1a6a, Fth1

Further genes annotated to more specific terms (3):
Cox10, Tspo, Slc25a38

Pathway: porphyrin and chlorophyll metabolic pathway
Those reactions involved in the synthesis, utilization and/or degradation of porphyrin - any of a group of compounds containing the porphyrin structure, four pyrrole rings connected by methine bridges in a cyclic configuration, to which a variety of side chains may be attached - and chlorophyll - any of a group of green magnesium-containing porphyrin derivatives occurring in all photosynthetic organisms.
Identifier: PW:0000190
Parent terms: is a metabolic pathway of cofactors, vitamins, nutrients
Child terms with annotated genes: porphyrin metabolic pathway (17)
